Disease: Lymphocyte Count measurement
Species: Homo sapiens
Database: DisGeNET, all sources
UMLS: C0200635
Class: Laboratory Procedure

Score 0.1 to 0.3 (338):
ACLY, ADCY5, ADCY9, ALDH9A1, ANK1, ARVCF, RERE, ATP2B4, ALDH7A1, BBS2, BCL2, BRCA1, ZFP36L2, CACNA1E, CASP8, ENTPD1, ENTPD3, CD69, CDKN2A, CCR7, COX4I1, CLDN4, CTSH, CX3CR1, DAB1,
DNMT3A, DNMT3B, S1PR1, EEF1D, EEF1G, ELF1, ERBB3, ERCC3, ETS1, ETV1, FUT7, GAK, NIPSNAP2, GCKR, GOLGB1, GPX2, GRIA4, GSTM3, GSTM5, GTF2H1, HLA-A, HLA-B, HLA-DQA1, HLA-DRB9, ICAM1,
IL2RA, IL7, IRF4, LNPEP, LTA, LY9, MANBA, MBNL1, MAP3K1, MSH3, MTHFD1, NDUFV3, NFKBIA, NINJ2, NUP88, OAS1, PAK2, PEX6, PIGF, PLEK, POU5F1, PPARD, PRH1, PRKAA2, PRKAR1A,
PRKD1, PTPN1, PTPRC, PVT1, PYGM, RAB5C, RANGAP1, RBMS1, RPA2, RREB1, RSU1, ATXN2, SNAPC4, SPG7, SPTA1, SURF4, TLE4, TNFRSF1A, TRAF1, TTC3, TYMS, UBE2L3, UROS, USF1, VASP,
ZBTB25, ZNF148, ZNF207, PAX8, SLC25A16, CMAHP, CGGBP1, RNASET2, ABCC3, SIGLEC5, CDKL1, IQGAP1, SPHK1, TAX1BP1, MCM3AP, USP13, SLC7A7, RABEP1, MYOM2, TGM5, TGFBRAP1, SPTLC2, MACROH2A1, ENTPD4, RBM39,
IKBKE, IQCB1, ACAP1, RIPOR2, SMG7, NCAPD2, SEC16A, SH2B3, SH2D3A, SAE1, EMC8, TESK2, TACC3, IPO8, TSBP1, RAI1, HCP5, RAB31, PACSIN2, PRR4, GABARAPL2, IKZF3, NTNG1, SEC31A, ARHGEF15,
CARD8, TNIK, SMG1, EXPH5, SLC35D1, DIP2A, TBC1D1, PLCB1, CLEC16A, TTC28, KHNYN, GPR161, RHOQ, CBX7, TNFRSF13B, TNPO3, PRPF6, POLR1A, ABI3BP, EEF1AKMT3, RCHY1, DNAAF9, ABHD12, PTPN22, FBXW8,
FOXP1, EIF2AK1, ARRDC2, SMC1B, SETD2, MED4, DNAJC15, ANKRD11, TRA2A, MINK1, ARHGEF3, TAS2R14, APIP, NDUFA13, HSD17B12, VRK3, KLF3, ZNF117, MRPS17, HDAC7, CYRIB, STYXL1, RAB23, GNB1L, FAM20A,
TET2, GATAD2A, GPATCH4, THG1L, PINX1, PPP2R3C, TAPBPL, CENPQ, SLC47A1, TYW1, QRSL1, ZNF654, ACOXL, ABHD10, N4BP2, INTS9, TRERF1, ARHGAP15, PRTFDC1, SPRYD7, NMRAL1, ODF2L, KIAA1328, WDR35, MEAK7,
EPS15L1, BACH2, UBE2O, MYO1G, CDH23, VSIR, ABCG4, HSPBAP1, SMC6, IGFLR1, C1orf115, MCTP1, AGBL2, SCD5, TMEM156, TTI2, FER1L4, CPEB4, TSEN2, ATG10, KCTD10, NLRC5, LRRC8C, SLF1, L3MBTL3,
DCTN5, ZNF559, ADTRP, CEP89, ZFYVE19, TMEM128, SSH2, CERS5, CHURC1, LIN52, NDUFAF2, TMEM129, PKHD1L1, MCM3AP-AS1, OMA1, BORCS5, ANTXR2, NOPCHAP1, SPIC, ARHGEF19, ZNF831, TAMM41, C4orf33, PM20D2, RNF32,
CD300LF, LINC02210, KLHL23, MB21D2, CMC1, ALDH1L2, RILPL2, DNAH10, VSTM4, TTC21A, SPRED2, RPL22L1, MARCHF8, JAZF1, CNPY4, C21orf91-OT1, ZBTB38, STEAP1B, SCML4, POC1B, JAKMIP3, P4HA3, SPRYD4, MYO1H, FAM177A1,
AATBC, ENTPD3-AS1, YIPF7, RAB37, CENATAC, NEK5, MTX3, KIF24, GEN1, SNHG5, MFSD2B, LINC01118, XKR9, LRRC52-AS1, LINC02908, LRRC52, UQCC5, CARINH, MIR4435-2HG, IKBKE-AS1, SLC12A2-DT, CLRN2, RPL23AP64, PAX8-AS1, PDYN-AS1,
ENTPD1-AS1, ANKRD61, DDX11-AS1, ZNF559-ZNF177, CHURC1-FNTB, LINC01934, LINC01258, LINC01637, TSBP1-AS1, CFAP97D2, LINC02210-CRHR1, LINC02513, LINC02571
